Organism: Schizosaccharomyces pombe
Source: Gene Ontology annotations
Aspect: biological process
Evidence codes: ISS sequence or structural similarity

Genes annotated directly (1):
- the4 (acyl-coenzyme A thioesterase The4): involved in, ISS

GO term: long-chain fatty-acyl-CoA biosynthetic process
The chemical reactions and pathways resulting in the formation of a long-chain fatty-acyl-CoA any derivative of coenzyme A in which the sulfhydryl group is in a thioester linkage with a long-chain fatty-acyl group. A long-chain fatty acid has an aliphatic tail containing 13 to 22 carbons.
Identifier: GO:0035338
Synonyms: long-chain fatty acyl CoA biosynthetic process; long-chain fatty-acyl-CoA anabolism; long-chain fatty-acyl-CoA biosynthesis; long-chain fatty-acyl-CoA formation; long-chain fatty-acyl-CoA synthesis
Parent terms: is a long-chain fatty-acyl-CoA metabolic process; is a fatty-acyl-CoA biosynthetic process
